# synpolydactyly

Organism: Mus musculus
Source: Alliance of Genome Resources disease annotations
Evidence codes: IEA electronic annotation; TAS traceable author statement

A syndactyly characterized by an increased number of digits; often a result of a mutation in the HOXD13 gene.

Associated genes (1):
- Hoxd13 (homeobox D13): implicated, TAS (Hoxd13<tm1Mrc>) PMID:8620844; TAS (Hoxd13<tm1Ddu>) PMID:8106170; TAS (Hoxd13<spdh>) PMID:9580668 | implicated via orthology, IEA based on HOXD13 (Hsa)

Identifier: DOID:0060242
Synonyms: syndactyly type 2
Parent terms: is a syndactyly
